# cardiac muscle cell proliferation (GO:0060038)

Organism: Rattus norvegicus
Source: miEAA, GO Annotations indirect mature

microRNAs (9):
rno-miR-1-3p rno-miR-27b-3p rno-miR-34a-5p rno-miR-34a-3p rno-miR-200a-3p rno-let-7a-5p rno-miR-27a-3p rno-miR-21-5p rno-miR-214-3p
